435 min post first-cleavage Ce
Caenorhabditis elegans, WormBase development annotations

The time period encompassing the 435th minute post first cleavage at 20 Centigrade with respect to Sulston's lineage tree.

Identifier: WBls:0000546
Parent terms: is a occurrent; is a C. elegans life stage occurring during 1.5-fold embryo; part of 1.5-fold embryo Ce

Genes expressed at this stage: WBPaper00040986 (56):
- alr-1 (Homeobox ARX homolog alr-1)
- ama-1 (DNA-directed RNA polymerase II subunit RPB1)
- attf-4 (AT hook-containing protein attf-4)
- C25D7.10 (TPT domain-containing protein)
- C50F7.5 (Basic proline-rich protein)
- cdc-5L (Cell division cycle 5-like protein)
- ceh-16 (Homeobox protein engrailed-like ceh-16)
- ceh-21 (Homeobox protein ceh-21)
- ceh-41 (Homeobox domain-containing protein)
- ceh-43 (Homeobox domain-containing protein;Homeobox protein ceh-43)
- ceh-6 (Homeobox protein ceh-6)
- cep-1 (Transcription factor cep-1)
- cnd-1 (Neurogenic differentiation factor 1)
- dhhc-10 (Palmitoyltransferase)
- die-1 (C2H2-type domain-containing protein)
- dsl-1 (Delta-like protein dsl-1)
- egl-27 (Egg-laying defective protein 27;GATA-type domain-containing protein)
- egl-5 (Homeobox protein egl-5)
- elt-1 (GATA-type domain-containing protein;Transcription factor elt-1)
- elt-6 (Transcription factor elt-6)
- eor-1 (C2H2-type domain-containing protein;Zinc finger protein)
- F21D5.9 (C2H2-type domain-containing protein)
- fkh-4 (Forkhead box protein fkh-4)
- gadr-1 (pseudo)
- ges-1 (Gut esterase 1)
- glp-1 (glp-1/Notch intracellular domain)
- lin-26 (Transcription factor lin-26)
- lin-39 (Homeobox protein lin-39)
- lsy-27 (Zinc finger protein lsy-27)
- mab-5 (Homeobox protein mab-5)
- madf-10 (MADF domain-containing protein)
- mnm-2 (Zinc finger protein mnm-2)
- moe-3 (CCCH-type zinc finger protein moe-3)
- myrf-2 (Myelin regulatory factor homolog 2, N-terminal)
- nfyb-1 (Nuclear transcription factor Y subunit nfyb-1)
- nhr-171 (Nuclear receptor domain-containing protein)
- nhr-23 (Nuclear hormone receptor family member nhr-23)
- nhr-25 (Nuclear hormone receptor family member nhr-25)
- nhr-49 (NR LBD domain-containing protein;Nuclear hormone receptor family member nhr-49)
- nhr-68 (NR LBD domain-containing protein;Nuclear hormone receptor family member nhr-68)
- nhr-69 (Nuclear hormone receptor family member nhr-69)
- pal-1 (Homeobox protein pal-1)
- pgp-3 (Multidrug resistance protein pgp-3)
- pha-4 (Defective pharyngeal development protein 4)
- R144.3 (C2H2-type domain-containing protein)
- rad-54.L2 (Helicase ARIP4;Helicase ATP-binding domain-containing protein)
- rbm-26 (C3H1-type domain-containing protein;RRM domain-containing protein)
- saeg-2 (Suppressor of activated egl-4 protein 2)
- sdz-28 (BTB domain-containing protein)
- sup-37 (C2H2-type domain-containing protein)
- swsn-7 (ARID domain-containing protein;SWI/SNF chromatin remodeling complex subunit swsn-7)
- tbx-8 (T-box transcription factor tbx-8)
- tps-2 (Alpha,alpha-trehalose-phosphate synthase;Trehalose-6-phosphate phosphatase C-terminal domain-containing protein)
- ttx-3 (LIM/homeobox protein ttx-3)
- unc-130 (Forkhead box protein unc-130)
- zip-8 (bZIP transcription factor 8)
